GO0033265 choline binding
Mus musculus, miEAA, miRWalk GO mature

microRNAs (3):
mmu-miR-15a-5p mmu-miR-34b-5p mmu-miR-9-5p
